# MSX2 (msh homeobox 2)

Organism: Homo sapiens
Source: ChEA3 tissue library, urinary
Content: genes co-expressed with the factor in samples of this tissue

Co-expressed genes (300):
VGLL1, SLC29A3, IGKV2OR2-10, CLDN4, TEKT5, THEM6, TFAP2C, SIK1, MMEL1, ELF3, BNIP5, TRIM31, S100P, ALPG, RP11-719K4.3, FGD3, WNT7B, RP11-81M19.3, RIPK4, MISP, MYH14, PTPRU, FOXQ1, PPP1R3D, VILL,
PRSS22, TRAFD1, CNNM4, SEPTIN8, KRT19, FOXO6, TRIM16, SOX21, IFNL3P1, RBBP8NL, UPK3B, PDX1, RNF223, RP11-205A8.3, HSD17B1P1, OVOL2, RAI1, NTF4, GPR78, CLIC3, PTGER4, UPK1B, PLXNA1, DIPK2A, TNFRSF21,
FOXA1, GJD3, SRMS, RP11-757F18.3, RNPEP, UNC93B1, ARHGAP23, GATA3, PANX2, CH507-42P11.2, TJP3, OR4K7P, RP11-326L17.1, EN1, SREBF1, STS, RAP2B, ALOX15, KAZALD1, CDX2, NHSL3, CAPN1, HS6ST3, PDLIM1, RP13-766D20.1,
SRC, OTUD1, TNFAIP2, FBLN1, CORO2A, GKN1, WNT6, LOC440461, C20orf202, MB, LRRC24, EDARADD, POU2AF2, RP11-253M7.3, ACTL10, SLC16A8, AGR3, SNCG, PIK3C2B, ARSH, SMIM22, LPCAT4, DTX4, PYGL, CNN2P1,
WFS1, BBLN, OVOL1, IER5, RP11-434C1.4, PRMT2IP, PLEKHS1, TMC6, PRR15, MBOAT7, CIMAP1C, IDH1, CACNG4, RP11-34P13.16, GPKOW, PVRIG2P, AVPI1, MUC20, TLNRD1, SLC49A4, GRIN2D, WNT10A, RIOK3, RP11-529A4.7, LRP11,
LAMA5, MCIDAS, SPINT1, PROM2, DUSP5, BCAT2, CTB-60B18.22, TACSTD2, PABPC1, RP11-298A10.2, UPK1A, PTGES, RGS19, DEFB119, HOXC13, GALNT2, TMC4, GALNT1, SACK1H, HOXA1, PLCD3, NDFIP2, B3GALT4, ADCK2, CCNO,
LGALS9C, HID1, ALOX5, SPINT2, ASCC2, BAMBI, WNT3A, KRTAP4-8, VIPR1, KRT17P1, DGKQ, ANXA11, RHBDL2, DSG2, AP1B1, ALPP, CDC42BPG, BICDL2, SYTL5, GMIP, BCAS1, CHMP4C, EPN3, MICAL2, KRT7,
TOM1L2, PLEKHF2, UPK2, CGB7, MPRIP, CLDN23, PEDS1-UBE2V1, BATF, C6orf132, BOLA3P2, MTUS2, PLEKHF1, TRAF4, ACKR3, GATA2, ARHGAP27, LY6E, AP5B1, FAM174B, OSR2, AC010184.1, GMDS, CPZ, GAS2L1P1, RP11-706C16.13,
ABHD16B, KRT87P, HNRNPA1P33, EPOP, PREP, GIPC1, RP11-807H22.6, CTB-60B18.23, BCAP31, SKAP2, ADGRF1, PRSS16, PKN2, SH3BP1, PRLH, CSTB, PLS1, EYA2, RAB25, DUXAP2, NRG4, FRAT1, PPP6R1, TMEM184A, BMP3,
CASQ1, TRIM11, COMT, TPM3P4, CRACDL, SLC39A11, CNKSR1, RPS6P12, ST3GAL4, BIK, PRICKLE4, CCL17, FAM53A, LRRC14, MARCKS, DLK2, YTHDF1, PROKR2, FOXC1, RPL5P19, GALNT3, CTD-2514C3.1, AC093162.5, VSIG2, VN1R48P,
MANEAL, KRT33A, SLC37A1, CDC50B, RP11-1166P10.1, FSCN2, HTR7P1, ABCA7, GALNT12, CALHM3, AGR2, CARD11, ADORA2B, PRICKLE3, RP11-598D12.4, CBLC, MID1, VSIR, SIRAL2, SERINC2, SHROOM1, RP11-271K11.1, CABLES1, ACSL5, GID8,
GEMIN8P4, ATP6V1G1P3, IGFL1P1, FRAT2, TLE6, CH17-431G21.1, TACC3, PCNX3, ESRP2, GRID2IP, RAB15, KCNN4, CBY2, HUS1B, PTK6, HS3ST1, NECTIN1, CACNG6, FXYD3, SP6, KLF5, TSPAN15, PWWP2B, TUFT1, PLEKHH3
